Organism: Homo sapiens
Source: Harmonizome dataset HuGE Navigator Gene-Phenotype Associations
Set type: phenotype
Association: gene-phenotype associations by automated GWAS curation
Measurement: genetic association by text-mining

Genes (114):
F13A1, SERPINE1, PON2, LDLR, MEF2A, GNB3, ATP2A2, COMT, CD14, MOK, CYP2B6, EPHX2, AGTR1, ADRA1A, CYP2C19, SCN5A, IL6, CHRNB4, ABCB1, HBB, MTR, CYP2D6, FGB, GHRL, ADRA2B,
KCNMB1, TRIB1, APOB, RNLS, GCKR, CETP, CYP2J2, ENPP1, TNFRSF1B, CEBPA, NOS2, KCNJ8, CYP2C9, ADRB1, CBS, LTC4S, IL4, F5, NR1H3, HLA-DRB1, TNF, F3, KIF6, ZNF202, VEGFA,
TNFRSF11B, HIF1A, SERPINA3, TRNL, APOE, HMOX1, PCSK9, F7, ABCG1, MBL2, ADORA3, COL3A1, HRES1, CYP3A4, ADRA2C, MTTP, LPA, LIPC, ADRB2, SREBF1, ITGB3, EDN1, LCAT, SERPINA1, ABCA1,
PON1, MTHFR, CYBA, ACE, KCNJ11, FLG, F2, TGFB1, HFE, CHRNA5, CCL2, ESR1, MS4A2, CRP, SREBF2, LPL, DRP2, AGT, APOC3, PDE4D, AMPD1, ITGA2B, TLR4, ADORA1, ADRA2A,
SELPLG, PPARA, KCNE1, CYP3A5, APOA1, ADD1, GP1BA, UGT1A1, CHRNA3, ITGA2, MTRR, IL10, NOS3, ADRB3

Set: Myocardial Ischemia
An artery disease that is characterized by plaque building up along the inner walls of the arteries of the heart resulting in a narrowing of the arteries and a reduced blood supply to the cardiac muscles. (Human Disease Ontology, DOID_3393)
